Organism: Saccharomyces cerevisiae S288C
Source: Gene Ontology annotations
Aspect: molecular function
Evidence codes: IDA direct assay

Genes annotated directly (1):
- VIP1 (inositol polyphosphate kinase VIP1): enables, IDA PMID:17412958

GO term: inositol hexakisphosphate 6-kinase activity
Catalysis of the reaction: ATP + 1D-myo-inositol hexakisphosphate = ADP + 6-diphospho-1D-myo-inositol (1,2,3,4,5)pentakisphosphate.
Identifier: GO:0000831
Parent terms: is a inositol hexakisphosphate kinase activity
